recruiting
Homo sapiens, Harmonizome dataset Phosphosite Textmining Biological Term Annotations

Set type: biological term
Association: protein-biological term associations by occurrence of biological term in abstracts of publications describing phosphosite on protein
Measurement: association by text-mining

Genes (108):
- H3C1 (H3 clustered histone 1)
- NKX2-1 (NK2 homeobox 1)
- NR2C1 (nuclear receptor subfamily 2 group C member 1)
- MAP3K7 (mitogen-activated protein kinase kinase kinase 7)
- NRL (neural retina leucine zipper)
- DCTN6 (dynactin subunit 6)
- WWOX (WW domain containing oxidoreductase)
- TRADD (TNFRSF1A associated via death domain)
- KCNJ1 (potassium inwardly rectifying channel subfamily J member 1)
- TAB3 (TGF-beta activated kinase 1 (MAP3K7) binding protein 3)
- AKT1 (AKT serine/threonine kinase 1)
- RCAN1 (regulator of calcineurin 1)
- SH2B2 (SH2B adaptor protein 2)
- PDGFRA (platelet derived growth factor receptor alpha)
- STAT3 (signal transducer and activator of transcription 3)
- ZC3HC1 (zinc finger C3HC-type containing 1)
- KIT (KIT proto-oncogene, receptor tyrosine kinase)
- PLCG1 (phospholipase C gamma 1)
- DSN1 (DSN1 component of MIS12 kinetochore complex)
- POLR2A (RNA polymerase II subunit A)
- NPHS1 (NPHS1 adhesion molecule, nephrin)
- CENPU (centromere protein U)
- MAPK8IP3 (mitogen-activated protein kinase 8 interacting protein 3)
- CDT1 (chromatin licensing and DNA replication factor 1)
- VHL (von Hippel-Lindau tumor suppressor)
- ARID4A (AT-rich interaction domain 4A)
- NFKB2 (nuclear factor kappa B subunit 2)
- AGTR1 (angiotensin II receptor type 1)
- FLT4 (fms related receptor tyrosine kinase 4)
- BCAR1 (BCAR1 scaffold protein, Cas family member)
- TOB2 (transducer of ERBB2, 2)
- PAG1 (phosphoprotein membrane anchor with glycosphingolipid microdomains 1)
- PLEKHG6 (pleckstrin homology and RhoGEF domain containing G6)
- CSK (C-terminal Src kinase)
- PRKCD (protein kinase C delta)
- LCK (LCK proto-oncogene, Src family tyrosine kinase)
- TAB1 (TGF-beta activated kinase 1 (MAP3K7) binding protein 1)
- MECP2 (methyl-CpG binding protein 2)
- MAPK8 (mitogen-activated protein kinase 8)
- NOS3 (nitric oxide synthase 3)
- SRC (SRC proto-oncogene, non-receptor tyrosine kinase)
- STAT1 (signal transducer and activator of transcription 1)
- TP53 (tumor protein p53)
- SHC1 (SHC adaptor protein 1)
- AR (androgen receptor)
- STAT5B (signal transducer and activator of transcription 5B)
- ITGB4 (integrin subunit beta 4)
- IRF8 (interferon regulatory factor 8)
- SATB1 (SATB homeobox 1)
- SNAP25 (synaptosome associated protein 25)
- CD79A (CD79a molecule)
- BUB1B (BUB1 mitotic checkpoint serine/threonine kinase B)
- SPRY2 (sprouty RTK signaling antagonist 2)
- PTK2B (protein tyrosine kinase 2 beta)
- MYC (MYC proto-oncogene, bHLH transcription factor)
- MAPK1 (mitogen-activated protein kinase 1)
- TBC1D4 (TBC1 domain family member 4)
- NTRK1 (neurotrophic receptor tyrosine kinase 1)
- DOK1 (docking protein 1)
- TEK (TEK receptor tyrosine kinase)
- IRF2 (interferon regulatory factor 2)
- MAPK3 (mitogen-activated protein kinase 3)
- ATP1A1 (ATPase Na+/K+ transporting subunit alpha 1)
- MITF (melanocyte inducing transcription factor)
- PTPRT (protein tyrosine phosphatase receptor type T)
- CAMK2A (calcium/calmodulin dependent protein kinase II alpha)
- JAK2 (Janus kinase 2)
- MET (MET proto-oncogene, receptor tyrosine kinase)
- ADD1 (adducin 1)
- EEF2 (eukaryotic translation elongation factor 2)
- SPI1 (Spi-1 proto-oncogene)
- TAB2 (TGF-beta activated kinase 1 (MAP3K7) binding protein 2)
- PRKCB (protein kinase C beta)
- CBL (Cbl proto-oncogene)
- CSF1R (colony stimulating factor 1 receptor)
- GRIN2B (glutamate ionotropic receptor NMDA type subunit 2B)
- FANCM (FA complementation group M)
- TOB1 (transducer of ERBB2, 1)
- ILK (integrin linked kinase)
- GAB2 (GRB2 associated binding protein 2)
- SSTR2 (somatostatin receptor 2)
- FOXM1 (forkhead box M1)
- AP2B1 (adaptor related protein complex 2 subunit beta 1)
- NDEL1 (nudE neurodevelopment protein 1 like 1)
- SCN1B (sodium voltage-gated channel beta subunit 1)
- CDC73 (cell division cycle 73)
- OSMR (oncostatin M receptor)
- ADD2 (adducin 2)
- TNFRSF1A (TNF receptor superfamily member 1A)
- GLI2 (GLI family zinc finger 2)
- IFNAR2 (interferon alpha and beta receptor subunit 2)
- CDCP1 (CUB domain containing protein 1)
- TOP2A (DNA topoisomerase II alpha)
- DAPP1 (dual adaptor of phosphotyrosine and 3-phosphoinositides 1)
- AICDA (activation induced cytidine deaminase)
- EIF4B (eukaryotic translation initiation factor 4B)
- FCGR2A (Fc gamma receptor IIa)
- PRKCA (protein kinase C alpha)
- EGFR (epidermal growth factor receptor)
- PILRA (paired immunoglobin like type 2 receptor alpha)
- PTK2 (protein tyrosine kinase 2)
- NCOA2 (nuclear receptor coactivator 2)
- NRIP1 (nuclear receptor interacting protein 1)
- NCOA3 (nuclear receptor coactivator 3)
- ZNF420 (zinc finger protein 420)
- CREB1 (cAMP responsive element binding protein 1)
- FYN (FYN proto-oncogene, Src family tyrosine kinase)
- XBP1 (X-box binding protein 1)
